Organism: Gallus gallus
Source: Gene Ontology annotations
Aspect: molecular function
Evidence codes: IEA electronic annotation

Genes annotated directly (1):
- COX10: enables, IEA

GO term: protoheme IX farnesyltransferase activity
Catalysis of the reaction: protoheme IX + (2E,6E)-farnesyl diphosphate + H2O = heme O + diphosphate.
Identifier: GO:0008495
Synonyms: haem O synthase activity; heme A:farnesyltransferase activity; heme O synthase activity; protohaem IX farnesyltransferase activity
Parent terms: is a prenyltransferase activity
